Organism: Homo sapiens
Source: Enrichr library Rummagene signatures
Set type: gene sets mined from supplementary tables of open-access papers
Resource: https://rummagene.com/

Labelled up (644):
TSN, AKAP6, DAG1, CXCL3, CNTNAP1, ACSL4, FERMT2, PPP1R16B, F8A1, PTPRJ, RND3, NUMBL, ASPRV1, ELF1, BNC2, MBNL2, NME7, CTH, RNF103, CAMTA1, PDGFRA, STEAP4, ABCC8, HNRNPAB, MIDEAS,
ZMYM4, ID1, AKAP1, EML5, API5, SGPP1, TMEM255A, ILDR2, ATXN7L3, AGTR2, NOVA1, NEUROD2, CHP1, UGT1A4, MAN1B1, ANKHD1-EIF4EBP3, CAPN12, PPP2R5A, HEMGN, KIR2DL5B, HTRA2, TOB2, KCND2, DLX5, TMEM35A,
TTC19, XBP1, ZNF281, VGLL3, SSX1, PURB, SFI1, ITM2C, HNRNPU, DIPK2A, GNL1, KIR3DP1, MLLT3, PRDM8, TPD52, STON1, ARHGAP36, FBXO30, MARK1, SOSTDC1, ABHD2, E2F1, KIR2DS2, F8A2, PEDS1-UBE2V1,
KIR3DL3, UBP1, ACTR1A, KLHL1, SCHIP1, PLXNA2, MMD, PGAP1, ESR1, SPRY3, SSX5, PDGFD, DMWD, ZNF644, MET, BBOX1, COL6A3, NOTCH1, GLCE, ARF4, EI24, DLX1, RCAN1, TARDBP, IL16,
AFF4, TMEM109, DMRTC1, ZFAND5, AP1S1, LRRC55, DIXDC1, MS4A4E, PEA15, GREM2, ELMOD1, AREG, SLCO3A1, VDAC2, EWSR1, ZNF335, GLDC, SOX4, IQCJ-SCHIP1, NXF2, F8A3, PAM, IGSF1, LMBR1L, ASB1,
RIC8B, KRT5, CCPG1, KIR2DS4, TOX, COMMD3-BMI1, RGS17, XYLT1, MPZL1, PCDH11Y, SYNJ1, SSX7, PPP1R14D, AP3B1, GTF2H1, ZNF551, PAFAH1B1, JAM2, SLC35A3, TIPARP, XPO5, ABTB3, GPM6A, RAB5B, VCL,
MLEC, MBD6, NAV3, WAC, ZNF207, UGT1A1, MSL2, EGR1, GAS1, RGS5, RWDD2A, BRWD1, SEMA4F, ARID4B, ATG9A, HELZ, HCN3, TCAP, CNBP, WDR44, RPS6KA4, SMC3, FUNDC1, TMEM87B, FBXO10,
STRN3, APH1A, SOX21, JAK2, CXCL2, BMPR2, GPR158, ZCCHC24, TRAPPC8, NFIB, CSF1R, EXT2, TRIM3, AFF2, BCL2, MSANTD3-TMEFF1, SNAP23, UCN2, ZDHHC17, METAP2, TVP23C-CDRT4, NSD1, NECTIN1, SLC2A13, SOX2,
IGSF5, TDG, EPHA4, VGLL1, COPB1, PARP8, CEP170, TSBP1, KIR2DL2, TSPAN8, PTPN2, REV1, ACVR1, SLC4A7, AMER1, CLDN11, TTK, PPP2R2B, MTM1, WASHC5, ALDH18A1, FGD6, NR4A3, FOSL1, UBE2D3,
DAZ4, TRIB2, MAP1A, PALM2AKAP2, USP31, UGT1A9, SH3KBP1, ATP2B1, GTPBP8, MAP7D1, NRXN2, ZNFX1, MAEA, DNAJA2, PEDS1, CCND1, HSPA1A, RBM26, TMEM106A, LDHB, FRY, LRP8, TAF15, WIPI1, EIF4A2,
KCNA4, RTF1, KIR2DS3, NRN1, ALDOA, KIR3DS1, UHRF2, SLC30A3, PTPN20, MYCN, COPS2, GPR85, LPP, TGIF2, SMG7, INA, ZFP64, PGGT1B, RIMS3, SERF2, KIR2DL4, PIGC, WASF1, IKZF2, FGFR1,
ATMIN, DIRAS2, MIER3, DDX17, CTDSPL2, PCYT1B, FOXP1, SAR1A, KIR2DP1, RSRC2, CBL, GRM5, DCX, DLL1, CHST12, AKIRIN2, FOXG1, RAB27A, XRCC4, ACSL1, NF1, RBM7, MTFMT, ZNF423, PPP1R1B,
TNMD, CAMSAP1, PABPC1L2B, PTPN4, FRMPD2B, BMI1, JAG1, CACNB2, PHF3, PICALM, TPD52L3, KIR2DS1, KCNJ14, LEF1, GPAM, SDHC, SSX4, FLOT2, DICER1, FUBP1, SLITRK4, CELF3, PAIP2, SATB1, OTUD4,
TEAD1, ZDHHC23, BLTP3B, UBR1, DPP10, NAA50, MORF4L1, RAP2A, ZFYVE16, KIR2DL5A, PLEKHG6, BCOR, FOXJ2, COL12A1, HNRNPK, EIF4E, PCDHA7, CYTH3, PIP4P2, ARHGAP12, LIMD2, SATB2, CACNB1, LGR4, RNF126,
DYNC1LI1, TRA2B, OSGIN2, SYVN1, E2F3, KIAA1217, ASIC2, CCZ1, PIP5K1A, MS4A4A, SMARCA4, AMOT, MAP2K1, BCL9, SUSD1, PACRG, PCDHA9, PLAG1, PPP1R10, DAZ2, SVOP, DCBLD2, FGB, PIGB, PRKCB,
GIGYF2, EME1, LMTK3, JMJD1C, FCGR1BP, TBX5, SSX3, HIVEP1, SLMAP, USP15, SGSM2, PCTP, JADE2, CRISP3, UGT1A10, CCDC178, FUT4, PCDH19, AIMP1, CMPK1, BAZ2A, FUT8, NXF2B, SCN1A, FRMPD2,
MGA, KIR2DL1, MAN1A2, LAPTM4B, DAZL, PCK1, MRPL27, PACS1, TMEM183A, ARMCX6, CASP2, SSX9P, PNOC, PGM1, TRIM34, CACNB3, FAM167A, TMCC3, CREBBP, PCMT1, SERF1A, ID2, MTDH, TRIM41, CADM3,
FHL3, ELP1, SERF1B, STAU1, MGST3, MAP3K7, ZNF410, PDE7B, UBE2E1, GCG, MINDY3, AGO4, E2F5, TGFBR3, CBFA2T3, UGT1A5, WDFY3, VAT1, MGAT4A, NDST1, VANGL1, CNTN2, ARSJ, GPHN, FCGR1A,
GRIA3, PNRC1, SPAG9, PPP2R3A, AP2M1, SEMA4C, LSM14A, RUNDC3B, IST1, VEGFD, UGT1A3, PCF11, HNRNPR, TMEFF1, PLCB2, SCLT1, UGT1A6, MSTN, RALGPS1, KDM7A, SIPA1, HIPK1, HOXB5, DCAF7, SRSF1,
AKNAD1, CDC25A, LACTB2, SHKBP1, CAPZA1, CHEK1, RAI2, POGZ, MAML1, NKAPD1, BOLL, EPS8, RBM12, TVP23C, CLIP3, SMC2, IL17RE, KAT2B, BCHE, DPYSL3, FRK, BMP10, RLF, STON1-GTF2A1L, GATAD2B,
DAZ3, TVP23B, DHX16, CACNA1E, PTPRM, SSX6P, HSPA1B, CXCL1, NF2, PDLIM2, UGT1A8, HSPA14, FYTTD1, CRISPLD1, BCL11B, RANBP2, B3GAT3, PTPN12, RAB43, FAM76A, LOXL3, SLC25A27, IRX2, TRIM2, ATP23,
ZER1, KIR2DS5, CCZ1B, DYNC2LI1, CBLN4, AXL, CHD3, TAF5, CR2, APP, ARMCX5-GPRASP2, CSNK1G3, KIR3DL2, DAZ1, AHCYL2, APBB2, ZDHHC15, JAKMIP1, GRM7, ARMC1, SYT1, SSX4B, LMO4, SSX2, KIR3DL1,
SPOCK1, PKP4, ZCCHC17, PPP1R11, CNTNAP2, FNDC8, EPC2, ADGRG2, TRIP12, VAMP2, DMRTC1B, TSHZ3, PIF1, CPEB2, GRIA2, NAV1, DAAM1, CALCR, NR4A2, DERL2, RALGPS2, TBL1XR1, CLTA, RFWD3, TMEM200B,
CTNND2, CORO1C, FOXN3, MPP2, NFATC3, ZNF536, CA7, PPM1B, CDK6, NRIP3, CNOT6, PABPC5, DPP3, RIPK2, ZFHX4, MEX3C, PCDH11X, CHI3L1, MYRIP, UGT1A7, GPX8, ACBD3, SIN3A, ESRRA, GSPT1,
LMBRD2, MBNL1, GMFB, GPRASP2, TUBA1A, SKIL, INSIG2, TFEB, AFTPH, CASQ1, SELENOI, GALNT7, CCNE2, PKIA, GNAO1, SRPRA, RELCH, TMEM183BP, BLZF1, CATSPERE, TAC1, HIVEP2, STXBP3, EVI5L, KIR2DL3,
NOTCH2, SSX2B, KCTD6, TMEM245, DPYSL4, RREB1, EGLN3, ANK3, SNAP25, B4GALT2, COPS7B, SSX8P, SNX15, TCAF1, PSIP1, NAE1, MEF2C, ANKHD1, NKRF

Gene list: PMC4333765-pone.0116853.s004.xlsx-miRNAs Up Targets Down csv-Unnamed 2
Study: PMC4333765
